Organism: Homo sapiens
Source: Human Phenotype Ontology gene annotations

Genes with this phenotype in their diseases (14):
- IKZF2 (IKAROS family zinc finger 2): ICHAD syndrome (OMIM:621234, 1/1)
- ALMS1 (ALMS1 centrosome and basal body associated protein): Alström syndrome (ORPHA:64, occasional)
- GJB2 (gap junction protein beta 2): KID syndrome (ORPHA:477, frequent)
- GJB6 (gap junction protein beta 6): KID syndrome (ORPHA:477, frequent)
- VSX1 (visual system homeobox 1): craniofacial anomalies and anterior segment dysgenesis syndrome (OMIM:614195, 1/3)
- TRIOBP (TRIO and F-actin binding protein): autosomal recessive nonsyndromic hearing loss 28 (OMIM:609823)
- PTPN11 (protein tyrosine phosphatase non-receptor type 11): Noonan syndrome with multiple lentigines (ORPHA:500, very frequent)
- ATP6V1B2 (ATPase H+ transporting V1 subunit B2): Autosomal dominant deafness-onychodystrophy syndrome (ORPHA:79499, very frequent)
- RAF1 (Raf-1 proto-oncogene, serine/threonine kinase): Noonan syndrome with multiple lentigines (ORPHA:500, very frequent)
- KMT2D (lysine methyltransferase 2D): choanal atresia-athelia-hypothyroidism-delayed puberty-short stature syndrome (OMIM:620186, 2/9)
- ATP6V1B1 (ATPase H+ transporting V1 subunit B1): renal tubular acidosis, distal, 2, with progressive sensorineural hearing loss (OMIM:267300, 5/5)
- BRAF (B-Raf proto-oncogene, serine/threonine kinase): Noonan syndrome with multiple lentigines (ORPHA:500, very frequent)
- CHSY1 (chondroitin sulfate synthase 1): Temtamy preaxial brachydactyly syndrome (ORPHA:363417, frequent)
- GPSM2 (G protein signaling modulator 2): Chudley-McCullough syndrome (OMIM:604213, 12/12)

Phenotype: Severe sensorineural hearing impairment
A severe form of sensorineural hearing impairment.
Identifier: HP:0008625
Synonyms: Severe sensorineural deafness; Severe sensorineural hearing loss
Parent terms: is a Sensorineural hearing impairment; is a Severe hearing impairment
